Gene set: ebvinfection
Species: Homo sapiens
Database: Harmonizome dataset GeneRIF Biological Term Annotations
Description: Infection with human herpesvirus 4 (HERPESVIRUS 4, HUMAN); which may facilitate the development of various lymphoproliferative disorders. These include BURKITT LYMPHOMA (African type), INFECTIOUS MONONUCLEOSIS, and oral hairy leukoplakia (LEUKOPLAKIA, HAIRY).. A Herpesviridae infectious disease that results_in infection, has_agent Human herpesvirus 4, which is transmitted_by contact with the saliva. (Experimental Factor Ontology, EFO_0000769)
Set type: biological term
Association: gene-biological term associations from literature-supported statements describing functions of genes
Measurement: association by literature curation

Genes (2):
- ATP2A2 (ATPase sarcoplasmic/endoplasmic reticulum Ca2+ transporting 2)
- ATP2A3 (ATPase sarcoplasmic/endoplasmic reticulum Ca2+ transporting 3)
